Organism: Homo sapiens
Source: Harmonizome dataset GO Biological Process Annotations 2015
Set type: biological process

Genes (187):
TNR TIGIT PIK3R1 DUSP3 RND1 BMP4 IRF1 CDH13 LGALS1 TGFBI TNC SEMA4D ACVRL1 SEMA3E NDFIP1 PDCD1LG2 PTPRO SERPINE1 CBLB PAWR TNFSF4 BTLA BTN2A2 RASA1 SRC
VSIR PODXL LRRC32 ANGPT1 SNAI2 MUC22 APOD DACT2 IFNA2 HOXA7 WNT1 CD300A SHH ASS1 SOCS5 ABL2 EPB41L5 NFKBID KNG1 CDKN2A APOA1 ARHGAP6 BMP2 CASP3 MIA3
IL4R SCGB1A1 CXCL12 FZD7 ADAMTS18 KANK1 ZC3H8 JAK2 ABL1 ITCH GLI3 RGCC NRARP PTK2 ERBB2 ARHGDIA THBS1 HLX IL10 B4GALNT2 IL1RN VSIG4 NF1 DSCAML1 EPCAM
FXYD5 PTPN11 ARHGDIG MAP2K1 DTX1 PTPN2 PTPN22 PRKG1 CDH1 COL1A1 ITGB1BP1 XCL1 FZD4 JAK3 CEBPB TIPE2 RC3H1 ADIPOQ CCM2L SFTPD FOXP3 IL20RB LPXN ALOX12 GTPBP4
ANGPT2 AP1AR JAM2 IFNB1 ADAMDEC1 SPINT2 SPOCK1 MAP2K5 PELI1 ARHGDIB NF2 IDO1 PDE3B UBASH3B IFNL1 MYOC DSCAM SIPA1 TGFB1 IL4 LAG3 PLXNB1 ACER2 CCL28 KLF4
DLC1 DLG1 GLMN IHH CBLL1 CCL21 CASK DMTN CD74 BCL6 CYLD MUC1 PLET1 MYADM SOCS6 CD164 PLXNB3 MMP14 PRNP SEMA5A FOXJ1 VTCN1 PTPRC GCNT2 MELTF
CTLA4 ATP5F1B LILRB1 CD276 MAPK7 CCL25 TNFRSF21 PAG1 TACSTD2 ZNF703 PLG DAB1 RCC2 SERPINE2 LAX1 ADAM10 PTEN CD274 PTPN6 MYO1F PDE5A C1QTNF1 HLA-G PRKCD ADAM15
IL2RA BCAS3 MAD2L2 NOTCH1 LAMB1 TNFRSF14 ADAM22 HRG TBCD ERBB3 CYP1B1 LGALS3

Gene list: negative regulation of cell adhesion
Any process that stops, prevents, or reduces the frequency, rate or extent of cell adhesion. (Gene Ontology, GO_0007162)
Link: http://amigo.geneontology.org/amigo/term/GO:0007162
